# protein autophosphorylation (GO:0046777)

Organism: Saccharomyces cerevisiae
Source: YeastEnrichr library GO Biological Process 2018
Set type: genes annotated to a Gene Ontology biological process

Genes (23):
- MPS1 (serine/threonine/tyrosine protein kinase MPS1)
- ELM1 (serine/threonine protein kinase ELM1)
- RIO1 (protein kinase RIO1)
- KIN1 (serine/threonine protein kinase KIN1)
- SSK2 (mitogen-activated protein kinase kinase kinase SSK2)
- ATG1 (serine/threonine protein kinase ATG1)
- COQ8 (protein kinase COQ8)
- KNS1 (serine/threonine protein kinase KNS1)
- SLN1 (histidine kinase)
- NNK1 (protein kinase NNK1)
- FPK1 (serine/threonine protein kinase FPK1)
- YPK1 (serine/threonine protein kinase YPK1)
- HSL1 (protein kinase HSL1)
- FUS3 (mitogen-activated serine/threonine-protein kinase FUS3)
- KIN2 (serine/threonine protein kinase KIN2)
- GCN2 (serine/threonine-protein kinase GCN2)
- YPK3 (putative protein kinase YPK3)
- RIM15 (protein kinase RIM15)
- IRE1 (bifunctional endoribonuclease/protein kinase IRE1)
- GIN4 (protein kinase GIN4)
- CDC7 (serine/threonine protein kinase CDC7)
- HRR25 (serine/threonine protein kinase HRR25)
- SMK1 (mitogen-activated protein kinase SMK1)
